s1p3
Homo sapiens, Harmonizome dataset GeneRIF Biological Term Annotations

Set type: biological term
Association: gene-biological term associations from literature-supported statements describing functions of genes
Measurement: association by literature curation

Genes (15):
- AKT1 (AKT serine/threonine kinase 1)
- CDC42 (cell division cycle 42)
- FGF2 (fibroblast growth factor 2)
- IGFBP3 (insulin like growth factor binding protein 3)
- MMP9 (matrix metallopeptidase 9)
- OPRM1 (opioid receptor mu 1)
- PDGFRB (platelet derived growth factor receptor beta)
- PLA2G4A (phospholipase A2 group IVA)
- S1PR1 (sphingosine-1-phosphate receptor 1)
- S1PR2 (sphingosine-1-phosphate receptor 2)
- S1PR3 (sphingosine-1-phosphate receptor 3)
- S1PR4 (sphingosine-1-phosphate receptor 4)
- S1PR5 (sphingosine-1-phosphate receptor 5)
- SPHK1 (sphingosine kinase 1)
- SPHK2 (sphingosine kinase 2)
